Organism: Homo sapiens
Source: Enrichr library MAGMA Drugs and Diseases
Set type: genes mapped to variants associated with a trait
Resource: https://github.com/nybell/drugsets/tree/main/DATA/GENESETS

Genes (21):
BCL2, MAP2, MAP4, MAPT, NR1I2, TUBA1A, TUBA1B, TUBA1C, TUBA3C, TUBA3D, TUBA3E, TUBA4A, TUBB, TUBB1, TUBB2A, TUBB2B, TUBB3, TUBB4A, TUBB4B, TUBB6, TUBB8

Gene set: Head And Neck Squamous Cell Carcinoma HNSCC
